# convergent extension involved in gastrulation

Organism: Rattus norvegicus
Source: Gene Ontology annotations
Aspect: biological process
Evidence codes: IEA electronic annotation; ISO sequence orthology

The morphogenetic process in which an epithelium narrows along one axis and lengthens in a perpendicular axis usually resulting in the formation of the three primary germ layers, ectoderm, mesoderm and endoderm.

Genes annotated directly (1):
- Nphp3 (nephrocystin 3): involved in, IEA; ISO

Further genes annotated to more specific terms (6):
- Zfp84 (zinc finger protein 84)
- Dvl2 (dishevelled segment polarity protein 2)
- Zfp568 (zinc finger protein 568)
- Dvl1 (dishevelled segment polarity protein 1)
- Sfrp1 (secreted frizzled-related protein 1)
- Vangl2 (VANGL planar cell polarity protein 2)

Identifier: GO:0060027
Parent terms: is a embryonic morphogenesis; is a convergent extension; part of gastrulation
Child terms with annotated genes: convergent extension involved in neural plate elongation (5); convergent extension involved in somitogenesis (1)
